Organism: Homo sapiens
Source: DisGeNET, all sources
Class: Disease or Syndrome

Score 0.3 or more (6):
ARX GNAO1 DNM1 SCN1A SIK1 HCN1

Score 0.1 to 0.3 (6):
- CSNK1E (casein kinase 1 epsilon)
- KCNQ2 (potassium voltage-gated channel subfamily Q member 2)
- SYNJ1 (synaptojanin 1)
- WWOX (WW domain containing oxidoreductase)
- TBC1D24 (TBC1 domain family member 24)
- TPTEP2-CSNK1E (TPTEP2-CSNK1E readthrough)

Disease: EPILEPTIC ENCEPHALOPATHY, EARLY INFANTILE, 1
UMLS: C3463992
